fatty acid β-oxidation (peroxisome)
Homo sapiens, Biocyc, Enrichment Map gene sets

Identifier: PWY66-391

Genes (12):
ACAA1, ACOX1, ACOX2, ACSBG1, ACSBG2, ECHS1, EHHADH, HADH, HSD17B10, HSD17B4, SCP2, SLC27A2
